eyelid disease
Xenopus laevis, Alliance of Genome Resources disease annotations

An adnexa disease that is located in the eyelid.

Identifier: DOID:530
Synonyms: eyelid diseases
Parent terms: is a skin disease; is a eye disease
Child terms with annotated genes: ptosis (11); Barber-Say syndrome (2); familial isolated trichomegaly (1); cryptophthalmia (6); blepharophimosis (9); ectropion (3); eyelid benign neoplasm (2); blepharospasm (4); vitreous disease (29)
Evidence codes: IEA electronic annotation

Associated genes (2):
- foxc2.L (forkhead box C2 L homeolog): implicated via orthology, IEA based on FOXC2 (Hsa)
- foxc2.S (forkhead box C2 S homeolog): implicated via orthology, IEA based on FOXC2 (Hsa)

Further genes annotated to more specific terms (64):
actb.L, actb.S, actg1.L, actg1.S, apoa4.L, apoa4.S, atoh7.L, atoh7.S, bdnf.L, bdnf.S, capn5.L, capn5.S, cat.2.L, cat.2.S, cat.3.L, cat.3.S, cat.L, cdh1.L, cdh1.S, colec11.L, ctnnd1.L, drd5.L, drd5.S, edn1.L, edn1.S,
fbxo7.L, fbxo7.S, fgf2.L, fgf2.S, fgf5.S, foxl2.L, foxl2.S, fras1.L, fras1.S, frem2.L, frem2.S, grip1.L, grip1.S, hgf.L, hgf.S, il6.L, il6.S, kng1.L, kng1.S, lrp5.L, lta.L, lta.S, med12.L, pdgfb.L, pdgfb.S,
phox2a.S, pnpla6.L, pnpla6.S, scarf2.L, scarf2.S, serpinf1.L, smarca2.L, smarca2.S, twist2.L, twist2.S, ube3b.L, ube3b.S, wnt10a.L, wnt10a.S
